blotting
Homo sapiens, Harmonizome dataset GeneRIF Biological Term Annotations

Set type: biological term
Association: gene-biological term associations from literature-supported statements describing functions of genes
Measurement: association by literature curation

Genes (72):
- CYP1B1 (cytochrome P450 family 1 subfamily B member 1)
- EEF2 (eukaryotic translation elongation factor 2)
- PLAUR (plasminogen activator, urokinase receptor)
- ITGAV (integrin subunit alpha V)
- BCL2 (BCL2 apoptosis regulator)
- CASP9 (caspase 9)
- TBPL1 (TATA-box binding protein like 1)
- ECE1 (endothelin converting enzyme 1)
- BRD4 (bromodomain containing 4)
- MAPT (microtubule associated protein tau)
- C1GALT1 (core 1 synthase, glycoprotein-N-acetylgalactosamine 3-beta-galactosyltransferase 1)
- APTX (aprataxin)
- TALDO1P1 (transaldolase 1 pseudogene 1)
- ABCB1 (ATP binding cassette subfamily B member 1)
- MMP2 (matrix metallopeptidase 2)
- BCL2L1 (BCL2 like 1)
- PTGS2 (prostaglandin-endoperoxide synthase 2)
- EMD (emerin)
- IL6ST (interleukin 6 cytokine family signal transducer)
- CCR2 (C-C motif chemokine receptor 2)
- ITGA4 (integrin subunit alpha 4)
- CA9 (carbonic anhydrase 9)
- CASP3 (caspase 3)
- CYP2C19 (cytochrome P450 family 2 subfamily C member 19)
- CFL1 (cofilin 1)
- ANXA2 (annexin A2)
- TRPV1 (transient receptor potential cation channel subfamily V member 1)
- EPOR (erythropoietin receptor)
- HMOX1 (heme oxygenase 1)
- ANXA1 (annexin A1)
- S100A9 (S100 calcium binding protein A9)
- SHH (sonic hedgehog signaling molecule)
- YIPF4 (Yip1 domain family member 4)
- PHB1 (prohibitin 1)
- PTGFR (prostaglandin F receptor)
- NUMB (NUMB endocytic adaptor protein)
- COMT (catechol-O-methyltransferase)
- CDK2 (cyclin dependent kinase 2)
- CDH1 (cadherin 1)
- PTEN (phosphatase and tensin homolog)
- VCL (vinculin)
- YAP1 (Yes1 associated transcriptional regulator)
- RELA (RELA proto-oncogene, NF-kB subunit)
- ADRB2 (adrenoceptor beta 2)
- PLAU (plasminogen activator, urokinase)
- MMP9 (matrix metallopeptidase 9)
- F3 (coagulation factor III, tissue factor)
- F9 (coagulation factor IX)
- SLC5A5 (solute carrier family 5 member 5)
- TRPM8 (transient receptor potential cation channel subfamily M member 8)
- MAPK1 (mitogen-activated protein kinase 1)
- MAVS (mitochondrial antiviral signaling protein)
- MTA3 (metastasis associated 1 family member 3)
- RORA (RAR related orphan receptor A)
- TTR (transthyretin)
- AKT1 (AKT serine/threonine kinase 1)
- MIR495 (microRNA 495)
- CFL2 (cofilin 2)
- MMP7 (matrix metallopeptidase 7)
- NOS1 (nitric oxide synthase 1)
- MIR143 (microRNA 143)
- ADIPOQ (adiponectin, C1Q and collagen domain containing)
- NCAM1 (neural cell adhesion molecule 1)
- NOS3 (nitric oxide synthase 3)
- ABCG2 (ATP binding cassette subfamily G member 2 (JR blood group))
- CYP3A4 (cytochrome P450 family 3 subfamily A member 4)
- ALPI (alkaline phosphatase, intestinal)
- C3 (complement C3)
- MTOR (mechanistic target of rapamycin kinase)
- NF1 (neurofibromin 1)
- DNMT3B (DNA methyltransferase 3 beta)
- MIR145 (microRNA 145)
